Organism: Saccharomyces cerevisiae S288C
Source: Gene Ontology annotations
Aspect: cellular component
Evidence codes: EXP inferred from experiment; IBA biological aspect of ancestor; IDA direct assay; IEA electronic annotation

Genes annotated directly (20):
- ALG14 (N-acetylglucosaminyldiphosphodolichol N-acetylglucosaminyltransferase anchoring subunit ALG14): located in, EXP PMID:15282802; IEA
- CDC42 (Rho family GTPase CDC42): located in, IDA PMID:12455994
- CSA1 (Csa1p): located in, EXP PMID:15282802; EXP PMID:32553169; IEA
- DGK1 (diacylglycerol kinase): located in, EXP PMID:18458075; IEA
- JEM1 (Jem1p): located in, EXP PMID:15282802; IEA
- NSG1 (Nsg1p): is active in, IDA PMID:42227952
- NSG2 (Nsg2p): is active in, IDA PMID:42227952
- NUS1 (ditrans,polycis-polyprenyl diphosphate synthase): located in, EXP PMID:14690591; IEA
- NVJ2 (Nvj2p): located in, EXP PMID:22250200; IEA
- OPI1 (transcriptional regulator OPI1): located in, IDA PMID:15455074
- PAH1 (phosphatidate phosphatase PAH1): is active in, IDA PMID:35026226 | located in, IDA PMID:20876142; IEA
- PGA2 (Pga2p): located in, EXP PMID:14690591; IEA
- PML39 (Pml39p): located in, IDA PMID:16162818; IEA
- SCS2 (phosphatidylinositol-binding protein SCS2): located in, IDA PMID:9537365; IEA
- SEH1 (Seh1p): located in, EXP PMID:10684247; IEA
- SNF1 (AMP-activated serine/threonine-protein kinase catalytic subunit SNF1): located in, EXP PMID:17237508; IEA
- STS1 (Sts1p): colocalizes with, IBA
- VAC8 (protein anchor VAC8): located in, IDA PMID:10888680
- VTC1 (Vtc1p): located in, IDA PMID:27831485
- YPF1 (aspartic endopeptidase): is active in, IDA PMID:42227952

Genes annotated directly: located in, IEA (51):
- APQ12 (Apq12p)
- ASM4 (FG-nucleoporin ASM4)
- BRL1 (Brl1p)
- BRR6 (Brr6p)
- CSM4 (Csm4p)
- DBP5 (ATP-dependent RNA helicase DBP5)
- GFD1 (Gfd1p)
- GLE1 (nucleoporin GLE1)
- GLE2 (RNA export factor GLE2)
- GTT3 (Gtt3p)
- KAR5 (Kar5p)
- MAK11 (Mak11p)
- MPS2 (Mps2p)
- MSC2 (metal cation transporter MSC2)
- NDC1 (Ndc1p)
- NEJ1 (Nej1p)
- NEM1 (Nem1-Spo7 phosphatase catalytic subunit NEM1)
- NIC96 (linker nucleoporin NIC96)
- NPL4
- NSP1 (FG-nucleoporin NSP1)
- NUP1 (FG-nucleoporin NUP1)
- NUP100 (FG-nucleoporin NUP100)
- NUP116 (FG-nucleoporin NUP116)
- NUP120 (Nup120p)
- NUP133 (Nup133p)
- NUP145 (nucleocytoplasmic transporter NUP145)
- NUP157 (Nup157p)
- NUP159 (FG-nucleoporin NUP159)
- NUP170 (Nup170p)
- NUP188 (Nup188p)
- NUP2 (nucleoporin NUP2)
- NUP42 (FG-nucleoporin NUP42)
- NUP49 (FG-nucleoporin NUP49)
- NUP53 (FG-nucleoporin NUP53)
- NUP57 (FG-nucleoporin NUP57)
- NUP60 (FG-nucleoporin NUP60)
- NUP82 (linker nucleoporin NUP82)
- NUP84 (Nup84p)
- NUP85 (Nup85p)
- NUR1 (Nur1p)
- POM152 (Pom152p)
- POM34 (Pom34p)
- SCP160 (Scp160p)
- SEC63 (protein-transporting protein SEC63)
- SNL1 (Snl1p)
- SPO1 (putative carboxylic ester hydrolase)
- SPO7 (Nem1-Spo7 phosphatase regulatory subunit SPO7)
- TBS1 (Tbs1p)
- UIP3 (DUP240 family protein UIP3)
- UIP5 (Uip5p)
- YCK3 (casein kinase YCK3)

Further genes annotated to more specific terms (26):
- SSM4 (E3 ubiquitin-protein ligase SSM4)
- VPS13
- MPS3 (Mps3p)
- ASI2 (Asi2p)
- SRC1 (Src1p)
- TRM1 (tRNA (guanine26-N2)-dimethyltransferase)
- SWH1 (oxysterol-binding protein related protein SWH1)
- ATG39 (Atg39p)
- GPI17 (GPI-anchor transamidase GPI17)
- ASI3 (putative ubiquitin-protein ligase ASI3)
- POM33 (nucleoporin POM33)
- NBP1 (Nbp1p)
- AIM44 (Aim44p)
- PRM3 (pheromone-regulated protein PRM3)
- SSS1 (translocon subunit SSS1)
- LRO1 (phospholipid:diacylglycerol acyltransferase)
- SBH2 (Arf family guanine nucleotide exchange factor SBH2)
- STE24 (zinc metalloprotease)
- TRL1 (tRNA ligase)
- HEH2 (Heh2p)
- HMX1 (Hmx1p)
- STE14 (protein-S-isoprenylcysteine carboxyl O-methyltransferase)
- ASI1 (putative ubiquitin-protein ligase ASI1)
- NVJ1 (Nvj1p)
- LDB16 (Ldb16p)
- CHM7 (phosphatidic acid-binding protein CHM7)

GO term: nuclear membrane
Either of the lipid bilayers that surround the nucleus and form the nuclear envelope; excludes the intermembrane space.
Identifier: GO:0031965
Parent terms: is a organelle membrane; part of nuclear envelope
Child terms with annotated genes: nuclear inner membrane (22); nuclear outer membrane (13)
